Organism: Homo sapiens
Source: miEAA, GO Annotations indirect mature

microRNAs (30):
- hsa-miR-143-3p
- hsa-miR-197-3p
- hsa-miR-216a-5p
- hsa-miR-24-1-5p
- hsa-miR-24-3p
- hsa-miR-3180-5p
- hsa-miR-3190-5p
- hsa-miR-34a-5p
- hsa-miR-34b-5p
- hsa-miR-34c-5p
- hsa-miR-378a-3p
- hsa-miR-3926
- hsa-miR-449a
- hsa-miR-4659a-5p
- hsa-miR-4659b-5p
- hsa-miR-4776-3p
- hsa-miR-4786-5p
- hsa-miR-488-5p
- hsa-miR-520a-5p
- hsa-miR-525-5p
- hsa-miR-548c-3p
- hsa-miR-548s
- hsa-miR-5590-5p
- hsa-miR-629-5p
- hsa-miR-6728-3p
- hsa-miR-6771-3p
- hsa-miR-6849-3p
- hsa-miR-6875-3p
- hsa-miR-765
- hsa-miR-766-3p

microRNA set: ornithine metabolic process (GO:0006591)
